UK 370106
Homo sapiens, Probes & Drugs

Targets (5):
- MMP13 (matrix metallopeptidase 13): biochemical pActivity 5.64
- MMP14 (matrix metallopeptidase 14): biochemical pActivity 4.17
- MMP2 (matrix metallopeptidase 2): biochemical pActivity 4.47
- MMP3 (matrix metallopeptidase 3): biochemical pActivity 7.64
- MMP9 (matrix metallopeptidase 9): biochemical pActivity 4.52
